GO term: SAM complex
Species: Caenorhabditis elegans
Database: Gene Ontology annotations
Description: A large complex of the mitochondrial outer membrane that mediates sorting of some imported proteins to the outer membrane and their assembly in the membrane; functions after import of incoming proteins by the mitochondrial outer membrane translocase complex.
Identifier: GO:0001401
Synonyms: mitochondrial sorting and assembly machinery complex; TOB complex
Parent terms: is a mitochondrial outer membrane translocase complex
Aspect: cellular component
Evidence codes: IBA biological aspect of ancestor; IEA electronic annotation

Genes annotated directly (3):
- gop-3 (SAM50-like protein gop-3): part of, IBA
- mtx-2 (Metaxin-2 homolog): part of, IEA; IBA
- mtx-1 (Metaxin-1 homolog): part of, IEA; IBA
